# abnormal spinal cord ventral commissure morphology

Organism: Mus musculus
Source: Mouse Genome Informatics, Mammalian Phenotype annotations of single-gene genotypes

any structural anomaly of the band of nerve fibers which cross the midline of the spinal cord ventral to the central canal and posterior grey commissure

Genes whose perturbation gives this phenotype (3):
- B4gat1 (beta-1,4-glucuronyltransferase 1): B4gat1<m1Ddg>/B4gat1<tm1(KOMP)Vlcg> PMID:23217742
- Crppa (CDP-L-ribitol pyrophosphorylase A): Crppa<m1Ddg>/Crppa<m1Ddg> PMID:23217742
- Ntn1 (netrin 1): Ntn1<tm1.2Tek>/Ntn1<tm1.2Tek> PMID:26257176

Identifier: MP:0009695
Synonyms: abnormal anterior white commissure; abnormal spinal cord anterior commissure; abnormal spinal cord anterior commissure morphology; abnormal ventral spinal commissure morphology; abnormal ventral white column morphology
Parent terms: is a abnormal spinal cord commissure morphology
